Organism: Homo sapiens
Source: Enrichr library Rare Diseases GeneRIF Gene Lists
Set type: genes associated with a disease
Resource: https://www.ncbi.nlm.nih.gov/gene/about-generif

Genes (107):
- STAG2 (STAG2 cohesin complex component)
- PROM1 (prominin 1)
- MYC (MYC proto-oncogene, bHLH transcription factor)
- EWSAT1 (Ewing sarcoma associated transcript 1)
- ENG (endoglin)
- BCOR (BCL6 corepressor)
- CCK (cholecystokinin)
- YBX1 (Y-box binding protein 1)
- TARBP2 (TARBP2 subunit of RISC loading complex)
- RASSF1 (Ras association domain family member 1)
- SP1 (Sp1 transcription factor)
- COL1A1 (collagen type I alpha 1 chain)
- EZH2 (enhancer of zeste 2 polycomb repressive complex 2 subunit)
- WNT3A (Wnt family member 3A)
- MDM2 (MDM2 proto-oncogene)
- TNFSF10 (TNF superfamily member 10)
- CD274 (CD274 molecule)
- PTK2 (protein tyrosine kinase 2)
- ROR1 (ROR family WNT receptor 1)
- EGR2 (early growth response 2)
- CD99 (CD99 molecule (Xg blood group))
- BIRC5 (baculoviral IAP repeat containing 5)
- MKI67 (marker of proliferation Ki-67)
- EZR (ezrin)
- JAK2 (Janus kinase 2)
- PHOX2B (paired like homeobox 2B)
- MIRLET7A1 (microRNA let-7a-1)
- PRMT8 (protein arginine methyltransferase 8)
- ETV1 (ETS variant transcription factor 1)
- MMP9 (matrix metallopeptidase 9)
- MIR34A (microRNA 34a)
- NKX2-2 (NK2 homeobox 2)
- CDKN2A (cyclin dependent kinase inhibitor 2A)
- NES (nestin)
- ABCC1 (ATP binding cassette subfamily C member 1 (ABCC1 blood group))
- GLI1 (GLI family zinc finger 1)
- IGF1R (insulin like growth factor 1 receptor)
- AURKB (aurora kinase B)
- ETV4 (ETS variant transcription factor 4)
- CXCR4 (C-X-C motif chemokine receptor 4)
- IGF1 (insulin like growth factor 1)
- ABCB1 (ATP binding cassette subfamily B member 1)
- KDM3A (lysine demethylase 3A)
- FLI1 (Fli-1 proto-oncogene, ETS transcription factor)
- PAX5 (paired box 5)
- ERG (ETS transcription factor ERG)
- NPY (neuropeptide Y)
- KDM1A (lysine demethylase 1A)
- DKK2 (dickkopf Wnt signaling pathway inhibitor 2)
- FUS (FUS DNA/RNA binding protein)
- DHX9 (DExH-box helicase 9)
- PDGFB (platelet derived growth factor subunit B)
- TRIP6 (thyroid hormone receptor interactor 6)
- KCNA5 (potassium voltage-gated channel subfamily A member 5)
- PDCD1 (programmed cell death 1)
- SOX2 (SRY-box transcription factor 2)
- PDGFRB (platelet derived growth factor receptor beta)
- SLFN11 (schlafen family member 11)
- MMP1 (matrix metallopeptidase 1)
- ACKR3 (atypical chemokine receptor 3)
- WT1 (WT1 transcription factor)
- BMI1 (BMI1 proto-oncogene, polycomb ring finger)
- DUX4 (double homeobox 4)
- STEAP1 (STEAP family member 1)
- CTLA4 (cytotoxic T-lymphocyte associated protein 4)
- SIRT1 (sirtuin 1)
- ALK (ALK receptor tyrosine kinase)
- SPRY1 (sprouty RTK signaling antagonist 1)
- FOXM1 (forkhead box M1)
- EWSR1 (EWS RNA binding protein 1)
- PAX7 (paired box 7)
- TAF15 (TATA-box binding protein associated factor 15)
- PARP1 (poly(ADP-ribose) polymerase 1)
- TNFSF11 (TNF superfamily member 11)
- PDPN (podoplanin)
- VEGFA (vascular endothelial growth factor A)
- CCND1 (cyclin D1)
- STAT3 (signal transducer and activator of transcription 3)
- NR0B1 (nuclear receptor subfamily 0 group B member 1)
- NPM1 (nucleophosmin 1)
- KIT (KIT proto-oncogene, receptor tyrosine kinase)
- VDR (vitamin D receptor)
- SMARCB1 (SWI/SNF related BAF chromatin remodeling complex subunit B1)
- KRAS (KRas proto-oncogene, GTPase)
- FOXO1 (forkhead box O1)
- PAX2 (paired box 2)
- CCN3 (cellular communication network factor 3)
- E2F3 (E2F transcription factor 3)
- PDGFC (platelet derived growth factor C)
- CCNB3 (cyclin B3)
- CAV1 (caveolin 1)
- NFKB1 (nuclear factor kappa B subunit 1)
- ID2 (inhibitor of DNA binding 2)
- SOX9 (SRY-box transcription factor 9)
- IL6 (interleukin 6)
- PTEN (phosphatase and tensin homolog)
- CIC (capicua transcriptional repressor)
- TP53 (tumor protein p53)
- FGFR1 (fibroblast growth factor receptor 1)
- DPP4 (dipeptidyl peptidase 4)
- PAX8 (paired box 8)
- GSK3B (glycogen synthase kinase 3 beta)
- AURKA (aurora kinase A)
- HDGF (heparin binding growth factor)
- MALAT1 (metastasis associated lung adenocarcinoma transcript 1)
- EGFR (epidermal growth factor receptor)
- HIF1A (hypoxia inducible factor 1 subunit alpha)

Set: Ewing's family of tumors
